SND1 (staphylococcal nuclease and tudor domain containing 1)
Homo sapiens, RegNetwork

Targets (10):
STAT6, AGTR1, MYBL2, CREBBP, PIM1, GTF2E2, POLR2A, MYB, RBPJ, GTF2E1
